Organism: Homo sapiens
Source: miEAA, NPInter mature

microRNAs (52):
- hsa-miR-4295
- hsa-miR-1298-5p
- hsa-miR-4262
- hsa-miR-143-3p
- hsa-miR-520e-3p
- hsa-miR-34a-3p
- hsa-miR-372-3p
- hsa-miR-130b-3p
- hsa-miR-149-3p
- hsa-miR-20b-3p
- hsa-miR-520c-3p
- hsa-miR-454-3p
- hsa-miR-519d-3p
- hsa-miR-296-3p
- hsa-miR-132-3p
- hsa-miR-3064-3p
- hsa-miR-18b-5p
- hsa-miR-302d-3p
- hsa-miR-217-5p
- hsa-miR-199b-5p
- hsa-miR-34c-5p
- hsa-miR-6504-3p
- hsa-miR-33a-3p
- hsa-miR-493-5p
- hsa-miR-3666
- hsa-miR-219a-5p
- hsa-miR-130a-3p
- hsa-miR-526b-3p
- hsa-miR-4770
- hsa-miR-302e
- hsa-miR-382-5p
- hsa-miR-381-3p
- hsa-miR-106b-3p
- hsa-miR-301b-3p
- hsa-miR-449b-3p
- hsa-miR-6088
- hsa-miR-181b-3p
- hsa-miR-520b-3p
- hsa-miR-449a
- hsa-miR-302b-3p
- hsa-miR-300
- hsa-miR-520d-5p
- hsa-miR-301a-3p
- hsa-miR-93-3p
- hsa-miR-106a-3p
- hsa-miR-19b-1-5p
- hsa-miR-373-3p
- hsa-miR-488-3p
- hsa-miR-302a-3p
- hsa-miR-520a-5p
- hsa-miR-3118
- hsa-miR-144-3p

microRNA set: ZNF542
